Organism: Homo sapiens
Source: Harmonizome dataset DISEASES Text-mining Gene-Disease Association Evidence Scores
Set type: disease
Association: gene-disease associations from automated text-mining of biomedical literature
Measurement: association by text-mining

Genes (7):
TMPRSS2, KLK3, AMACR, PAX2, MUC5B, KRT20, CD34

Gene list: prostatic acinar adenocarcinoma
